Organism: Homo sapiens
Source: Probes & Drugs

Targets (15):
- ADRA1B (adrenoceptor alpha 1B): biochemical pActivity 6.75
- GRIN2D (glutamate ionotropic receptor NMDA type subunit 2D): biochemical pActivity 8.22; cellular pActivity 6.8
- GRIN3B (glutamate ionotropic receptor NMDA type subunit 3B): biochemical pActivity 8.22; cellular pActivity 6.8
- GRIN1 (glutamate ionotropic receptor NMDA type subunit 1): biochemical pActivity 8.05; cellular pActivity 7.62
- ADRA1A (adrenoceptor alpha 1A): biochemical pActivity 6.75
- GRIN2A (glutamate ionotropic receptor NMDA type subunit 2A): biochemical pActivity 4.28
- LMNA (lamin A/C): biochemical pActivity 5.38
- GRIN3A (glutamate ionotropic receptor NMDA type subunit 3A): biochemical pActivity 8.22; cellular pActivity 6.8
- LEF: biochemical pActivity 4.9
- MTOR (mechanistic target of rapamycin kinase): cellular pActivity 4.58
- GRIN2B (glutamate ionotropic receptor NMDA type subunit 2B): biochemical pActivity 8.05; cellular pActivity 7.4
- GMNN (geminin DNA replication inhibitor): biochemical pActivity 5.25
- GRIN2C (glutamate ionotropic receptor NMDA type subunit 2C): biochemical pActivity 8.22; cellular pActivity 6.8
- CYP1A2 (cytochrome P450 family 1 subfamily A member 2): biochemical pActivity 4.4
- ADRA1D (adrenoceptor alpha 1D): biochemical pActivity 6.75

Compound: Ro-25-6981
